Organism: Drosophila melanogaster
Source: FlyEnrichr library Anatomy GeneRIF Predicted zscore
Set type: genes predicted for the term from their co-expression with genes already linked to it

Genes (9):
ed, noc, Inx2, AGO1, hbs, emc, numb, shg, drl

Set: photoreceptor
